Transcription factor: RBPJL (recombination signal binding protein for immunoglobulin kappa J region like)
Species: Homo sapiens
Database: ChEA3 tissue library, brain
Content: genes co-expressed with the factor in samples of this tissue

Co-expressed genes (300):
RIPK3 SPRR2D RP11-359P18.5 BOD1P2 AF228730.13 ACTR3BP3 PGC FBXW4P1 BIN2P1 CTD-2530H12.5 GSTA8P IGHV3-30 EPGN GK2 CH17-60O17.7 RP1-139D8.6 GJA4 IGKV1-6 RP11-356C4.6 GKN1 RP11-345J4.6 AADACP1 CHIA CLCA1 SPRR2E
VWFP1 SRGAP3 MTX1LP MMD2 RP1-200G19.1 NCAPD2P1 LGALS9C DENND1B MATN4 RP11-289I10.2 C7orf25 TSPY14P CTD-2575K13.6 RP11-91K8.2 AGR3 RFX8 MOSPD2 IKBKGP1 ATP5PBP1 CLEC4GP1 RP11-295D4.7 GKN2 EIF4A1P8 EIF4E1B LIPF
TRDMT1 RPS3AP9 SLC7A5P1 IGHA2 RP4-764D2.1 ADAM21P1 EBF2 AC006466.5 JCHAIN CRTAC1 RP11-170N16.1 PRDX2P3 CNOT1 KMT2C CIMAP1C MTRNR2L2 HNRNPA3P11 RP4-781L3.1 AE000658.25 C3orf36 KLF2 SNAPC5P1 HMGCS2 IGHV3-33 PLK5
HRCT1 ITLN1 ZSCAN1 ASB12 NGB ETV3 PTGR2 TFF1 GPCPD1 LCTL IGHA1 ABC13-48559800H2.1 PCDHGA2 P2RY8 LCOR FNDC5 GSDMD RAB7B GIMAP8 LRRC37A14P TPRG1 GJB1 RP11-114G11.3 ARRDC2 PEBP4
CD177 GP1BA TFF2 IGKC TRIP10 ZNF570 NCOR1 CTD-2616J11.11 RBBP6 XCR1 TAF1B ANXA10 CELF1 GPATCH3 PGA3 SMIM24 OPRL1 RP11-479F13.1 ASGR2 RP11-599J14.2 RPS3AP44 SPRTN MADCAM1 DDIT3 TEX9
USH1C BTBD16 LRRC43 TMPRSS5 PPFIBP2 RP11-17G11.1 PLPP2 KLHDC4 TMEM125 IL2RA MUC5AC ELOVL1 EEF1GP4 ITGAM DNAJC25 RP11-453O22.1 C19orf38 SDS SLC25A12 ACE RHOD METTL21EP BCL6B MTND1P11 COX6A1P3
PRELP FMN2 AC244489.1 SULT1A3 HSBP1L1 RAMP2 CYP2A6 RABAC1 RP1-152L7.8 SLC39A3 CATSPERD SERPINB10 RPL22P19 RP4-798A17.5 LKAAEAR1 EIF4EP1 XXBAC-BPG111L9.8 HACD1 ADGRG4 ABI3 MIA-RAB4B IMP4 SIPA1 CCDC28A SIRPB2
GLI4 MARK2P8 MPP3 GRK7 WDR83 SNORC EDN3 RP11-3B12.4 METTL22 PLAAT4 SLC5A9 RP11-159D12.5 SLIRP-OT1 NPIPA8 AC004985.12 PARP12 USP37 RP11-297K7.1 ARID4A MIA CXCL17 CTC-260E6.9 KCNK4 PMP22 ZC3H12A
U47924.6 ST14 SLC48A1 ACTG1P4 GBGT1 EEPD1 RAB4B NEURL3 PDE1B SPINK1 BCL2L2-PABPN1 AGR2 PDE4A EFHD1 ZNF747 CH17-39B16.1 TMC3 GLRA1 FAM47E-STBD1 SLC12A1 SMPX AC243687.1 C1orf162 CETN3 PIP4P2
LL0XNC01-221F2.2 DOK2 U2SURP C5orf15 IL6R PIK3IP1 SUZ12 HHATL FBP1 SERINC4 FAAH PGA4 CABP7 MMS19 REEP6 HPN AIFM3 DCUN1D2 KRT8P41 PPIL1 SMYD5 VSIR RTKN BNIP3P29 CREB1
PCDHB17P THSD7B GOLGA8M ADIRF SLC6A9 MRPL4 KLK6 EPCIP MAP6D1 NOXO1 CCL26 MAGEB2 FAM151B NEB PCDHAC1 POLR2C AGPAT4 RP13-492C18.2 SLC9C2 LL0XNC01-116E7.4 KCNIP1 MST1L RP11-28P17.3 INPP5K SHARPIN
CBR1 PEAR1 ARL2 SIRT2 PPP1R3G RAX2 TP53INP2 SSX7 RBM33 DAPP1 NOCT CD160 RNASE1 MRPL38 HNRNPA1P63 ZBTB35 GDF5-AS1 EDDM3B REG4 AC009237.10 POLRMTP1 LYL1 RP11-726G1.1 GTSF1 SIRPB1
